GO term: cytoplasmic microtubule organization
Species: Candida albicans SC5314
Database: Gene Ontology annotations
Description: A process that is carried out at the cellular level which results in the assembly, arrangement of constituent parts, or disassembly of structures formed of microtubules and associated proteins in the cytoplasm of a cell.
Identifier: GO:0031122
Synonyms: cytoplasmic microtubule organisation
Parent terms: is a microtubule cytoskeleton organization; is a supramolecular fiber organization
Child terms with annotated genes: astral microtubule organization (1)
Aspect: biological process
Evidence codes: IBA biological aspect of ancestor; IEA electronic annotation

Genes annotated directly (2):
- SPC98 (Spc98p): acts upstream of or within, IEA | involved in, IBA
- SPC97: involved in, IBA

Genes annotated directly: acts upstream of or within, IEA (5):
- KAR3 (Kar3p)
- TUB4 (gamma-tubulin)
- CAALFM_CR02690WA (uncharacterized protein)
- TUB1 (alpha-tubulin)
- CAALFM_C307770CA (uncharacterized protein)

Further genes annotated to more specific terms (1):
CAALFM_C107360WA
